# regulation of dopamine receptor signaling pathway (GO:0060159)

Organism: Danio rerio
Source: FishEnrichr library GO Biological Process GeneRIF Predicted zscore
Set type: genes predicted for the term from their co-expression with genes already linked to it

Genes (96):
tdgf1, fzd7a, opn1lw1, ctnna1, alcamb, sae1, dvl2, gpc4, pou5f3, ajuba, nusap1, arf1, ccnd1, esco2, metap2b, ezh2, wee1, cyp26a1, nolc1, lft1, sall4, ncaph, utp25, ddx39ab, dtl,
ruvbl2, gar1, ndrg1b, sox19a, ccne1, uhrf1, fbl, ryk, igf2bp1, nucleolin, rarab, cdkn1ca, six3b, slc16a1b, cdk2, cenpw, cdc25b, efnb2b, smarca4a, ewsr1a, cad, panx1a, akap12b, hdac1, hcfc1a,
smo, rax, pip5k1aa, prpf8, her8a, snu13b, fgfr1a, pcna, yap1, cdt1, ncapd2, racgap1, carm1, ttk, hes3, unga, gspt1l, rad21a, ybx1, actl6a, smarcc1a, vangl2, id1, rac1a, apela,
sox11b, nog1, snai1a, ror2, gatd3l, wls, selenoh, ctcf, tp53, smad5, elavl1a, wnt5b, cdx4, tbx16, her1, elovl4b, ssrp1a, dhfr, prim1, etv4, gsc
